microRNA set: ENG
Species: Homo sapiens
Database: miEAA, miRTarBase mature

microRNAs (17):
hsa-miR-6722-3p, hsa-miR-342-5p, hsa-miR-6721-5p, hsa-miR-3180, hsa-miR-1228-5p, hsa-miR-486-3p, hsa-miR-1207-5p, hsa-miR-3180-3p, hsa-miR-1909-3p, hsa-miR-658, hsa-miR-4763-3p, hsa-miR-4781-5p, hsa-miR-25-5p, hsa-miR-3196, hsa-miR-6816-5p, hsa-let-7b-5p, hsa-miR-6823-5p
